ATP-dependent activity, acting on RNA
Sus scrofa, Gene Ontology annotations

Catalysis of the reaction: ATP + H2O = ADP + phosphate; this reaction requires the presence of RNA, and it drives another reaction.

Identifier: GO:0008186
Synonyms: ATPase activity, acting on RNA; ATPase, acting on RNA; RNA-dependent adenosinetriphosphatase activity; RNA-dependent ATPase activity
Parent terms: is a ATP-dependent activity
Child terms with annotated genes: RNA helicase activity (68); DNA/RNA helicase activity (6)
Aspect: molecular function
Evidence codes: IEA electronic annotation

Genes annotated directly: enables, IEA (6):
- YTHDC2 (YTH N6-methyladenosine RNA binding protein C2)
- IGHMBP2 (immunoglobulin mu DNA binding protein 2)
- DHX38 (DEAH-box helicase 38)
- DHX16 (DEAH-box helicase 16)
- DHX8 (DEAH-box helicase 8)
- DDX11 (DEAD/H-box helicase 11)

Further genes annotated to more specific terms (66):
A0A287A1E6, AQR, DDX1, DDX17, DDX18, DDX19B, DDX20, DDX21, DDX23, DDX24, DDX25, DDX27, DDX28, DDX31, DDX39A, DDX39B, DDX3X, DDX4, DDX41, DDX42, DDX43, DDX46, DDX47, DDX49, DDX5,
DDX50, DDX51, DDX52, DDX53, DDX54, DDX55, DDX56, DDX59, DDX6, DHX15, DHX29, DHX30, DHX32, DHX33, DHX34, DHX35, DHX36, DHX40, DHX57, DHX58, DHX9, EIF4A1, EIF4A2, EIF4A3, F1SV16,
G3BP1, HELZ, IFIH1, LOC100524144, MOV10, MTREX, PIF1, RAD54L2, RIGI, SETX, SKIC2, SNRNP200, SUPV3L1, TDRD12, TDRD9, UPF1
